# CTD-2154I11.2

Organism: Homo sapiens
Source: miEAA, NPInter mature

microRNAs (1):
- hsa-miR-106a-3p
